microRNA set: MDN1
Species: Homo sapiens
Database: miEAA, miRTarBase mature

microRNAs (18):
- hsa-miR-1260b
- hsa-miR-146a-5p
- hsa-miR-146b-5p
- hsa-miR-155-3p
- hsa-miR-16-5p
- hsa-miR-186-5p
- hsa-miR-222-3p
- hsa-miR-329-3p
- hsa-miR-362-3p
- hsa-miR-3685
- hsa-miR-484
- hsa-miR-589-5p
- hsa-miR-642a-5p
- hsa-miR-6875-3p
- hsa-miR-7153-5p
- hsa-miR-7848-3p
- hsa-miR-8485
- hsa-miR-92a-3p
